Organism: Mus musculus
Source: Enrichr library MGI Mammalian Phenotype Level 4 2024
Set type: genes associated with a phenotype
Resource: http://www.informatics.jax.org/

Genes (11):
- Ackr3 (atypical chemokine receptor 3)
- Adamts19 (ADAM metallopeptidase with thrombospondin type 1 motif 19)
- Cyp26b1 (cytochrome P450, family 26, subfamily b, polypeptide 1)
- Ehbp1l1 (EH domain binding protein 1-like 1)
- Foxc1 (forkhead box C1)
- Gata5 (GATA binding protein 5)
- Hey2 (hairy/enhancer-of-split related with YRPW motif 2)
- Klf3 (Kruppel-like transcription factor 3 (basic))
- Pierce1 (piercer of microtubule wall 1)
- Setd5 (SET domain containing 5)
- Sh3pxd2a (SH3 and PX domains 2A)

Gene list: Abnormal Aortic Valve Cusp Morphology MP:0010595
